C6orf3
Homo sapiens, miEAA, NPInter mature

microRNAs (18):
- hsa-miR-1306-3p
- hsa-miR-3139
- hsa-miR-449b-3p
- hsa-miR-449a
- hsa-miR-125a-3p
- hsa-miR-10b-3p
- hsa-miR-425-5p
- hsa-miR-532-3p
- hsa-miR-10a-3p
- hsa-miR-4319
- hsa-miR-34c-5p
- hsa-miR-216a-3p
- hsa-miR-190b-5p
- hsa-miR-329-3p
- hsa-miR-125b-5p
- hsa-miR-190a-5p
- hsa-miR-34a-3p
- hsa-miR-362-5p
